# CID 5310801

Organism: Homo sapiens
Source: DGIdb

Targets (5):
- ATAD5 (ATPase family AAA domain containing 5): DTC
- GLP1R (glucagon like peptide 1 receptor): DTC
- NPC1 (NPC intracellular cholesterol transporter 1): DTC
- NR0B1 (nuclear receptor subfamily 0 group B member 1): DTC
- TP53 (tumor protein p53): DTC
